Organism: Xenopus laevis
Source: Alliance of Genome Resources disease annotations
Evidence codes: IEA electronic annotation

Associated genes (3):
- stxbp1.L (syntaxin binding protein 1 L homeolog): implicated via orthology, IEA based on STXBP1 (Hsa)
- mc2r.L (melanocortin 2 receptor L homeolog): implicated via orthology, IEA based on MC2R (Hsa)
- stxbp1.S (syntaxin binding protein 1 S homeolog): implicated via orthology, IEA based on STXBP1 (Hsa)

Further genes annotated to more specific terms (5):
ndp.S, znhit3.L, igf1.S, ndp.L, igf1.L

Disease: West syndrome
An infancy electroclinical syndrome that is characterized by infantile spasms, hypsarrhythmia on electroencephalogram and intellectual disability.
Identifier: DOID:0050562
Synonyms: Cryptogenic Infantile Spasm; cryptogenic infantile spasms; Cryptogenic West Syndrome; Hypsarrhythmia; hypsarrhythmias; Infantile Spasm
Parent terms: is a infancy electroclinical syndrome; is a generalized epilepsy
Child terms with annotated genes: Norrie disease (2); PEHO syndrome (3)
